Organism: Homo sapiens
Source: Enrichr library Rare Diseases AutoRIF ARCHS4 Predictions
Set type: genes associated with a disease
Resource: https://amp.pharm.mssm.edu/geneshot/

Genes (200):
ABCA2 ABR ADAM11 ADORA1 AGAP1 AHCYL1 AK5 ALDOA APBB1 APLP1 ARFGEF3 ARHGEF25 ASPNAT ATN1 ATP1A3 ATP2B2 ATP2B3 ATP6V0A1 ATP6V1E1 ATP9A B3GAT1 BACE1 BCL2L2 BRSK1 BSN
CADM3 CALM3 CAMK2A CAMKK1 CARNS1 CBX6 CD99L2 CDC42BPB CDK18 CEND1 CERCAM CHGB CHN1 CLIP3 CLSTN3 CNP CNTN1 CNTNAP1 CPE CPLX1 CPLX2 CSRP1 DAAM2 DBNDD2 DCTN1
DEPP1 DLG4 DNAJB2 DNAJC6 DNM1 DYNC1H1 EDIL3 ENO2 ENPP2 EPB41L1 EPB41L3 ERMN FA2H FAIM2 FAM168A FBXL16 FGF1 FMNL2 GABRD GAS7 GCG GDI1 GNAO1 GNAS GNAT1
GPR37 GPRC5B GRIN1 HAPLN2 HCN2 HIPK2 HPCAL4 IDS IGSF8 IMPG1 KCNA2 KCNC1 KCNJ9 KCNMA1 KIF1A KIF5A KLC2 LGI3 LMTK1 LYNX1 MADD MAG MAP1A MAP3K10 MAP4
MAP6D1 MAPK8IP1 MAPK8IP2 MAPRE3 MOBP MOG MTSS2 MTURN MYO5A MYRF NACC2 NAPB NCDN NCS1 NDRG2 NDRG4 NFASC NPTN NPTX1 NRSN2 OPALIN PACSIN1 PAQR6 PEX5L PHYHIP
PI4KA PIP5K1C PKD1 PLEKHB1 PLEKHH1 PLEKHM2 PLP1 PLXNB3 PPFIA4 PPP2R2C PPP2R5B PRKAR1B PRKCE PRNP PRR18 PTGDS QDPR RALGDS RAP1GAP RAPGEF5 RASGRF1 RIMS3 RP5-1187M17.10 RTN4 S100B
SCAMP5 SCG5 SCRN1 SEPTIN4 SEPTIN8 SERPINI1 SEZ6L2 SLC12A5 SLC17A7 SLC1A2 SLC22A17 SLC25A23 SLC6A17 SLC8A2 SNAP25 SNAP91 SNCB SNPH SORT1 SPRYD3 SPTAN1 SPTBN1 SPTBN4 STX1A STX1B
STXBP1 SV2B SYN1 SYN2 SYP SYT7 TBC1D9B TEF THRA TMEM144 TMEM151A TMEM151B TMEM235 TMOD2 TOLLIP TOM1L2 TP53INP2 TPPP TSPAN7 TTR TUBB4A UNC13A VSNL1 WSB2 YWHAG

Gene list: Dystonia 15 myoclonic
